GO term: negative regulation of cAMP/PKA signal transduction
Species: Bos taurus
Database: Gene Ontology annotations
Description: Any process that stops, prevents or reduces the frequency, rate or extent of cAMP/PKA signal transduction.
Identifier: GO:0141162
Synonyms: negative regulation of cAMP/PKA signaling
Parent terms: is a regulation of cAMP/PKA signal transduction; is a negative regulation of intracellular signal transduction
Regulates: negatively regulates cAMP/PKA signal transduction
Aspect: biological process
Evidence codes: IBA biological aspect of ancestor; IEA electronic annotation; ISS sequence or structural similarity

Genes annotated directly (1):
- RAB13 (RAB13, member RAS oncogene family): involved in, IEA; ISS

Genes annotated directly: involved in, IBA (15):
- PDE11A (phosphodiesterase 11A)
- PDE1A (phosphodiesterase 1A)
- PDE1B (phosphodiesterase 1B)
- PDE2A (phosphodiesterase 2A)
- PDE3A (phosphodiesterase 3A)
- PDE3B (phosphodiesterase 3B)
- PDE4A (phosphodiesterase 4A)
- PDE4C (phosphodiesterase 4C)
- PDE5A (phosphodiesterase 5A)
- PDE6A (phosphodiesterase 6A)
- PDE6B (phosphodiesterase 6B)
- PDE6C (phosphodiesterase 6C)
- PDE7B (phosphodiesterase 7B)
- PDE8A (phosphodiesterase 8A)
- PDE8B (phosphodiesterase 8B)

Genes annotated directly: involved in, IEA (4):
- PRKAR1A (protein kinase cAMP-dependent type I regulatory subunit alpha)
- PRKAR1B (protein kinase cAMP-dependent type I regulatory subunit beta)
- PRKAR2A (protein kinase cAMP-dependent type II regulatory subunit alpha)
- PRKAR2B (protein kinase cAMP-dependent type II regulatory subunit beta)
